microRNA set: positive regulation of phosphatidylinositol 3-kinase signaling (GO:0014068)
Species: Homo sapiens
Database: miEAA, GO Annotations indirect mature

microRNAs (1025):
hsa-miR-4659a-3p hsa-miR-3913-5p hsa-miR-3690 hsa-miR-205-5p hsa-miR-526b-3p hsa-miR-149-3p hsa-miR-885-5p hsa-miR-362-3p hsa-miR-1827 hsa-miR-6739-3p hsa-miR-7-2-3p hsa-miR-378h hsa-miR-216a-5p hsa-miR-18b-5p hsa-miR-93-5p hsa-miR-4693-3p hsa-miR-155-3p hsa-miR-326 hsa-miR-4747-5p hsa-miR-1286 hsa-miR-206 hsa-miR-4310 hsa-miR-27a-5p hsa-miR-3689b-3p hsa-miR-3065-5p
hsa-miR-3148 hsa-miR-502-5p hsa-miR-145-3p hsa-miR-3672 hsa-miR-4261 hsa-miR-6512-3p hsa-miR-1976 hsa-miR-6130 hsa-miR-6768-5p hsa-miR-92b-3p hsa-miR-6818-5p hsa-miR-200c-3p hsa-miR-4775 hsa-miR-33b-3p hsa-miR-3665 hsa-miR-92a-2-5p hsa-miR-506-5p hsa-miR-4253 hsa-miR-6756-5p hsa-miR-4295 hsa-miR-4795-5p hsa-miR-3134 hsa-miR-615-3p hsa-miR-6763-5p hsa-miR-4272
hsa-miR-520c-3p hsa-miR-3652 hsa-miR-4425 hsa-miR-4438 hsa-let-7b-3p hsa-miR-4749-5p hsa-miR-199a-3p hsa-miR-4524b-5p hsa-miR-6127 hsa-miR-4800-5p hsa-miR-558 hsa-miR-296-5p hsa-miR-1304-3p hsa-miR-6744-3p hsa-miR-483-3p hsa-miR-4418 hsa-miR-5192 hsa-miR-6801-3p hsa-miR-195-5p hsa-miR-6124 hsa-miR-3667-3p hsa-miR-181a-5p hsa-miR-5589-5p hsa-miR-3123 hsa-miR-4644
hsa-miR-3176 hsa-miR-449c-5p hsa-miR-5088-5p hsa-miR-4700-5p hsa-miR-581 hsa-miR-6862-5p hsa-miR-103a-3p hsa-miR-8064 hsa-miR-205-3p hsa-miR-376c-3p hsa-miR-122-3p hsa-miR-211-3p hsa-miR-3691-3p hsa-miR-4466 hsa-miR-548am-3p hsa-miR-7161-3p hsa-miR-548at-3p hsa-miR-6857-5p hsa-miR-345-5p hsa-miR-338-5p hsa-miR-6758-5p hsa-miR-3160-3p hsa-miR-378c hsa-miR-17-3p hsa-miR-6738-3p
hsa-miR-8075 hsa-miR-328-5p hsa-miR-16-5p hsa-miR-3190-5p hsa-miR-3911 hsa-miR-6769a-5p hsa-miR-6752-3p hsa-miR-331-3p hsa-miR-365b-5p hsa-miR-3125 hsa-miR-133b hsa-miR-4638-5p hsa-miR-508-5p hsa-miR-378e hsa-miR-152-5p hsa-miR-3191-5p hsa-miR-20a-5p hsa-miR-634 hsa-miR-6736-5p hsa-miR-125b-1-3p hsa-miR-130b-5p hsa-miR-1281 hsa-miR-6805-3p hsa-miR-4260 hsa-miR-6842-5p
hsa-miR-6501-5p hsa-miR-151a-3p hsa-miR-4435 hsa-miR-548p hsa-miR-629-3p hsa-miR-6746-5p hsa-miR-190b-5p hsa-let-7c-5p hsa-miR-4732-3p hsa-miR-3180-5p hsa-miR-570-3p hsa-miR-185-5p hsa-miR-3613-3p hsa-miR-6883-5p hsa-let-7a-5p hsa-miR-192-3p hsa-miR-7156-3p hsa-miR-33a-5p hsa-miR-4732-5p hsa-miR-26a-5p hsa-miR-4439 hsa-miR-4305 hsa-miR-376b-3p hsa-miR-766-5p hsa-miR-105-5p
hsa-miR-4739 hsa-miR-3150a-3p hsa-miR-661 hsa-let-7b-5p hsa-miR-548d-3p hsa-miR-302e hsa-miR-4793-5p hsa-miR-6507-5p hsa-miR-548t-5p hsa-miR-647 hsa-miR-1225-3p hsa-miR-497-5p hsa-miR-766-3p hsa-miR-223-3p hsa-miR-4691-5p hsa-miR-6769b-5p hsa-miR-6132 hsa-miR-6511b-3p hsa-miR-675-5p hsa-miR-942-5p hsa-miR-383-5p hsa-miR-6803-5p hsa-miR-4436a hsa-miR-6826-3p hsa-miR-4473
hsa-miR-7111-5p hsa-miR-6756-3p hsa-miR-4655-5p hsa-miR-2276-5p hsa-miR-378a-3p hsa-miR-4750-3p hsa-let-7f-5p hsa-miR-619-3p hsa-miR-186-3p hsa-miR-1250-3p hsa-miR-142-5p hsa-miR-5196-5p hsa-miR-7154-3p hsa-miR-6764-3p hsa-miR-34a-5p hsa-miR-30b-5p hsa-miR-7853-5p hsa-miR-34c-5p hsa-miR-6810-5p hsa-miR-3927-3p hsa-miR-200a-3p hsa-miR-6747-3p hsa-miR-99a-5p hsa-miR-107 hsa-miR-181d-5p
hsa-miR-4761-3p hsa-miR-3150b-3p hsa-miR-4757-5p hsa-miR-5009-5p hsa-miR-101-5p hsa-miR-146a-5p hsa-miR-4456 hsa-miR-6759-3p hsa-miR-15b-3p hsa-miR-4763-3p hsa-miR-520g-3p hsa-miR-4433a-3p hsa-miR-645 hsa-miR-218-5p hsa-let-7d-5p hsa-miR-7844-5p hsa-miR-22-3p hsa-miR-4646-5p hsa-miR-192-5p hsa-miR-4704-3p hsa-miR-6831-5p hsa-miR-363-5p hsa-miR-217-5p hsa-miR-4423-5p hsa-miR-650
hsa-miR-4535 hsa-miR-5681a hsa-miR-6857-3p hsa-miR-361-3p hsa-miR-412-3p hsa-miR-4776-3p hsa-miR-483-5p hsa-miR-148a-3p hsa-miR-4430 hsa-miR-4284 hsa-miR-5698 hsa-miR-708-3p hsa-miR-371b-3p hsa-miR-6514-3p hsa-miR-505-5p hsa-miR-6775-5p hsa-miR-550a-5p hsa-miR-1324 hsa-miR-3689d hsa-miR-195-3p hsa-miR-4799-5p hsa-miR-4256 hsa-miR-622 hsa-miR-215-5p hsa-miR-548ar-3p
hsa-miR-10a-3p hsa-miR-7161-5p hsa-miR-659-5p hsa-miR-514a-3p hsa-miR-1262 hsa-miR-608 hsa-miR-153-5p hsa-miR-509-3p hsa-miR-6766-5p hsa-miR-96-5p hsa-miR-3197 hsa-miR-892c-5p hsa-miR-3659 hsa-miR-4768-5p hsa-miR-7704 hsa-miR-3941 hsa-let-7a-3p hsa-miR-196a-5p hsa-miR-767-5p hsa-miR-492 hsa-miR-145-5p hsa-miR-2467-3p hsa-miR-4671-3p hsa-miR-27a-3p hsa-miR-6129
hsa-miR-222-5p hsa-miR-24-3p hsa-miR-8089 hsa-miR-4727-5p hsa-miR-7159-5p hsa-miR-124-5p hsa-miR-4728-5p hsa-miR-675-3p hsa-miR-31-5p hsa-miR-5189-3p hsa-miR-4701-5p hsa-miR-4455 hsa-miR-6511a-5p hsa-miR-20b-5p hsa-miR-6880-5p hsa-miR-4510 hsa-miR-6779-3p hsa-miR-600 hsa-miR-1271-5p hsa-miR-421 hsa-miR-4760-3p hsa-miR-617 hsa-miR-3136-5p hsa-miR-302b-3p hsa-miR-6779-5p
hsa-miR-6788-5p hsa-miR-6760-3p hsa-miR-133a-3p hsa-miR-6892-3p hsa-let-7e-5p hsa-miR-3658 hsa-miR-5003-5p hsa-miR-509-5p hsa-miR-4725-3p hsa-miR-193a-3p hsa-miR-342-3p hsa-miR-6733-5p hsa-miR-2053 hsa-miR-6835-3p hsa-miR-4539 hsa-miR-7977 hsa-miR-200b-5p hsa-miR-224-3p hsa-miR-4786-3p hsa-miR-6840-3p hsa-miR-6838-5p hsa-miR-6749-3p hsa-miR-4649-3p hsa-miR-1233-3p hsa-miR-519d-3p
hsa-miR-4711-3p hsa-miR-3662 hsa-miR-568 hsa-miR-4533 hsa-miR-1306-5p hsa-miR-548u hsa-miR-4733-3p hsa-miR-6853-3p hsa-miR-125b-2-3p hsa-miR-429 hsa-miR-1288-3p hsa-miR-569 hsa-miR-936 hsa-miR-548j-3p hsa-miR-5696 hsa-miR-3152-3p hsa-miR-3200-5p hsa-miR-646 hsa-miR-7-1-3p hsa-miR-186-5p hsa-miR-3529-3p hsa-miR-548ac hsa-miR-221-3p hsa-miR-149-5p hsa-miR-6715b-5p
hsa-miR-27b-3p hsa-miR-6762-3p hsa-miR-6780b-5p hsa-miR-6878-3p hsa-miR-4530 hsa-miR-3922-3p hsa-miR-488-3p hsa-miR-6861-3p hsa-miR-4269 hsa-miR-100-5p hsa-miR-4472 hsa-miR-346 hsa-miR-4487 hsa-miR-10a-5p hsa-miR-4477a hsa-miR-129-5p hsa-miR-7113-5p hsa-miR-454-5p hsa-miR-1183 hsa-miR-518c-5p hsa-miR-7160-5p hsa-miR-6808-5p hsa-miR-1247-3p hsa-miR-6832-5p hsa-miR-10b-3p
hsa-miR-4793-3p hsa-miR-4763-5p hsa-miR-297 hsa-miR-5011-5p hsa-miR-6751-5p hsa-miR-664b-3p hsa-miR-548ap-3p hsa-miR-6833-3p hsa-miR-4511 hsa-miR-6077 hsa-miR-2682-5p hsa-miR-4723-5p hsa-miR-23b-5p hsa-miR-29c-3p hsa-miR-33b-5p hsa-miR-628-5p hsa-miR-197-3p hsa-miR-451b hsa-miR-582-5p hsa-miR-3670 hsa-miR-216b-5p hsa-miR-3122 hsa-miR-4770 hsa-miR-3617-3p hsa-miR-605-3p
hsa-miR-625-5p hsa-miR-3973 hsa-miR-140-5p hsa-miR-6859-5p hsa-miR-194-5p hsa-miR-579-3p hsa-miR-4270 hsa-miR-374b-5p hsa-miR-6797-5p hsa-miR-4717-5p hsa-miR-519b-3p hsa-miR-504-3p hsa-miR-744-3p hsa-miR-6849-3p hsa-miR-29b-3p hsa-miR-887-5p hsa-miR-3689a-3p hsa-miR-485-3p hsa-miR-4659b-3p hsa-miR-34b-5p hsa-miR-1236-3p hsa-miR-34a-3p hsa-miR-3166 hsa-miR-4778-3p hsa-miR-1193
hsa-miR-378f hsa-miR-202-3p hsa-miR-1909-3p hsa-miR-4311 hsa-miR-1206 hsa-miR-182-5p hsa-miR-4286 hsa-miR-330-3p hsa-miR-8077 hsa-miR-484 hsa-miR-302c-3p hsa-miR-6855-3p hsa-miR-6835-5p hsa-miR-548q hsa-miR-519e-5p hsa-miR-196a-3p hsa-miR-6741-3p hsa-miR-138-5p hsa-miR-329-3p hsa-miR-7976 hsa-miR-4719 hsa-miR-3916 hsa-miR-181c-3p hsa-miR-6851-5p hsa-miR-6868-3p
hsa-miR-505-3p hsa-miR-548g-3p hsa-miR-577 hsa-miR-7-5p hsa-miR-548c-3p hsa-miR-6848-3p hsa-miR-7112-5p hsa-miR-520b-3p hsa-miR-6133 hsa-miR-3671 hsa-miR-23b-3p hsa-miR-128-3p hsa-miR-4667-5p hsa-miR-4474-5p hsa-miR-4743-5p hsa-miR-520d-5p hsa-miR-4306 hsa-miR-300 hsa-miR-4266 hsa-miR-7108-3p hsa-miR-6843-3p hsa-miR-3646 hsa-miR-378a-5p hsa-miR-184 hsa-miR-6894-5p
hsa-miR-488-5p hsa-miR-223-5p hsa-miR-615-5p hsa-miR-1253 hsa-miR-6810-3p hsa-miR-19a-3p hsa-miR-193b-3p hsa-miR-132-3p hsa-miR-4753-3p hsa-miR-6893-5p hsa-miR-135a-5p hsa-miR-130b-3p hsa-miR-522-3p hsa-miR-129-1-3p hsa-miR-548e-3p hsa-miR-198 hsa-miR-6126 hsa-miR-200a-5p hsa-miR-548ah-5p hsa-miR-4469 hsa-miR-633 hsa-miR-6821-3p hsa-miR-4726-5p hsa-miR-592 hsa-miR-130a-3p
hsa-miR-6506-5p hsa-miR-378b hsa-miR-486-3p hsa-miR-4774-5p hsa-miR-6871-3p hsa-miR-296-3p hsa-miR-6807-5p hsa-miR-6890-3p hsa-miR-150-3p hsa-miR-491-5p hsa-miR-6873-3p hsa-miR-520a-5p hsa-miR-28-5p hsa-miR-4447 hsa-miR-6864-5p hsa-miR-4433a-5p hsa-miR-3135b hsa-miR-567 hsa-miR-323b-3p hsa-miR-365a-5p hsa-miR-222-3p hsa-miR-7854-3p hsa-miR-744-5p hsa-miR-1266-3p hsa-miR-548aa
hsa-miR-25-3p hsa-miR-146b-5p hsa-miR-644a hsa-miR-5582-5p hsa-miR-6088 hsa-miR-432-5p hsa-miR-98-5p hsa-miR-520e-3p hsa-miR-1305 hsa-miR-548a-3p hsa-miR-141-3p hsa-miR-619-5p hsa-miR-3129-5p hsa-miR-30e-5p hsa-miR-5695 hsa-miR-4698 hsa-miR-5000-3p hsa-miR-6508-3p hsa-miR-6754-5p hsa-miR-4779 hsa-miR-548ae-3p hsa-miR-517-5p hsa-miR-765 hsa-miR-6817-3p hsa-miR-298
hsa-miR-6867-5p hsa-miR-510-3p hsa-miR-4781-5p hsa-miR-136-5p hsa-miR-144-3p hsa-miR-106b-5p hsa-miR-4441 hsa-miR-190a-5p hsa-miR-4508 hsa-miR-3165 hsa-miR-98-3p hsa-let-7f-1-3p hsa-miR-4665-5p hsa-miR-1276 hsa-miR-2110 hsa-miR-519a-3p hsa-miR-367-5p hsa-miR-1468-3p hsa-miR-6515-5p hsa-miR-3919 hsa-miR-519c-3p hsa-miR-187-3p hsa-miR-627-3p hsa-miR-4273 hsa-miR-340-5p
hsa-miR-630 hsa-miR-4490 hsa-miR-4493 hsa-miR-6504-3p hsa-miR-3661 hsa-miR-3609 hsa-miR-4670-3p hsa-miR-511-3p hsa-miR-664a-3p hsa-miR-4433b-5p hsa-miR-3179 hsa-let-7g-5p hsa-miR-26b-3p hsa-miR-30c-1-3p hsa-miR-525-5p hsa-miR-6720-5p hsa-miR-6778-5p hsa-miR-549a-3p hsa-miR-590-3p hsa-miR-449b-5p hsa-miR-19b-3p hsa-miR-1249-5p hsa-miR-7157-5p hsa-miR-147a hsa-miR-495-3p
hsa-miR-6134 hsa-miR-6794-3p hsa-miR-20b-3p hsa-miR-6771-3p hsa-miR-4797-5p hsa-miR-3679-3p hsa-miR-3666 hsa-miR-4645-5p hsa-miR-506-3p hsa-miR-3137 hsa-miR-6845-3p hsa-miR-92a-3p hsa-miR-6776-5p hsa-miR-6856-5p hsa-miR-4729 hsa-miR-6774-5p hsa-miR-4495 hsa-miR-3910 hsa-miR-485-5p hsa-miR-548aq-3p hsa-miR-3202 hsa-miR-6778-3p hsa-miR-5089-5p hsa-miR-139-3p hsa-miR-4650-5p
hsa-miR-378i hsa-miR-4716-3p hsa-miR-125b-5p hsa-miR-548f-3p hsa-miR-1-3p hsa-miR-551b-5p hsa-miR-4756-5p hsa-miR-30d-5p hsa-miR-618 hsa-miR-6859-3p hsa-miR-520d-3p hsa-miR-1224-3p hsa-miR-4754 hsa-miR-208b-3p hsa-miR-519e-3p hsa-miR-6837-5p hsa-miR-15b-5p hsa-miR-539-5p hsa-miR-6740-5p hsa-miR-4257 hsa-miR-6844 hsa-miR-4292 hsa-miR-7973 hsa-miR-4291 hsa-miR-6745
hsa-miR-148b-3p hsa-miR-367-3p hsa-miR-7113-3p hsa-miR-1247-5p hsa-miR-199b-3p hsa-miR-5692a hsa-miR-15a-5p hsa-miR-4651 hsa-miR-219a-2-3p hsa-miR-4667-3p hsa-miR-3151-5p hsa-miR-604 hsa-miR-8066 hsa-miR-5697 hsa-miR-6884-5p hsa-miR-1307-3p hsa-miR-124-3p hsa-miR-1910-3p hsa-miR-449b-3p hsa-miR-1470 hsa-miR-6761-5p hsa-miR-1271-3p hsa-miR-155-5p hsa-miR-6722-3p hsa-miR-576-5p
hsa-miR-455-3p hsa-miR-8058 hsa-miR-129-2-3p hsa-miR-6864-3p hsa-miR-4755-3p hsa-miR-200b-3p hsa-miR-4706 hsa-miR-4500 hsa-miR-4446-5p hsa-miR-520f-5p hsa-miR-4673 hsa-miR-3119 hsa-miR-335-5p hsa-miR-6867-3p hsa-miR-4722-5p hsa-miR-4652-5p hsa-miR-6727-5p hsa-miR-5586-3p hsa-miR-6516-3p hsa-miR-6895-3p hsa-miR-451a hsa-miR-6873-5p hsa-miR-2276-3p hsa-miR-548ay-3p hsa-miR-6753-5p
hsa-miR-8055 hsa-miR-4451 hsa-miR-6086 hsa-miR-212-5p hsa-miR-7855-5p hsa-miR-4524b-3p hsa-miR-381-3p hsa-miR-8485 hsa-miR-4279 hsa-miR-6811-3p hsa-miR-4735-5p hsa-miR-4637 hsa-miR-422a hsa-miR-5007-5p hsa-miR-548h-3p hsa-miR-676-5p hsa-miR-6722-5p hsa-miR-5196-3p hsa-miR-4668-5p hsa-miR-32-5p hsa-miR-3978 hsa-miR-143-5p hsa-miR-548e-5p hsa-miR-152-3p hsa-miR-3188
hsa-miR-151b hsa-miR-520h hsa-miR-214-3p hsa-miR-204-5p hsa-miR-761 hsa-miR-6721-5p hsa-miR-548n hsa-miR-6730-5p hsa-miR-1321 hsa-miR-302d-3p hsa-miR-550a-3-5p hsa-miR-4710 hsa-miR-301a-3p hsa-miR-299-3p hsa-miR-5589-3p hsa-miR-4423-3p hsa-miR-3124-3p hsa-miR-19b-1-5p hsa-miR-877-3p hsa-miR-1972 hsa-miR-4662a-3p hsa-miR-4294 hsa-miR-6499-3p hsa-miR-607 hsa-miR-4772-3p
hsa-miR-384 hsa-miR-6084 hsa-miR-4666a-5p hsa-miR-6875-3p hsa-miR-5087 hsa-miR-4687-5p hsa-miR-183-5p hsa-miR-3175 hsa-miR-4796-3p hsa-miR-378d hsa-miR-503-5p hsa-miR-126-3p hsa-miR-3929 hsa-miR-6832-3p hsa-miR-640 hsa-miR-6847-5p hsa-miR-452-5p hsa-miR-5693 hsa-miR-1233-5p hsa-miR-486-5p hsa-miR-637 hsa-miR-324-5p hsa-miR-379-5p hsa-miR-3194-3p hsa-miR-5581-5p
hsa-miR-6885-5p hsa-miR-6885-3p hsa-miR-4524a-5p hsa-miR-4458 hsa-miR-6074 hsa-miR-454-3p hsa-miR-6794-5p hsa-miR-224-5p hsa-miR-548aj-3p hsa-miR-5572 hsa-miR-8063 hsa-miR-7856-5p hsa-miR-4301 hsa-miR-9-5p hsa-miR-6079 hsa-miR-320a-3p hsa-miR-520a-3p hsa-miR-3935 hsa-miR-30c-5p hsa-miR-7106-5p hsa-miR-4308 hsa-miR-6511a-3p hsa-miR-449a hsa-miR-665 hsa-miR-4748
hsa-miR-21-5p hsa-miR-543 hsa-miR-6804-5p hsa-miR-3163 hsa-miR-6870-5p hsa-miR-8073 hsa-miR-101-3p hsa-miR-6883-3p hsa-miR-4297 hsa-miR-6853-5p hsa-miR-372-3p hsa-miR-1229-3p hsa-miR-515-5p hsa-miR-935 hsa-miR-642a-5p hsa-miR-4464 hsa-miR-6780a-5p hsa-miR-514b-3p hsa-miR-23a-5p hsa-miR-6739-5p hsa-miR-92a-1-5p hsa-miR-363-3p hsa-miR-1284 hsa-miR-3686 hsa-miR-940
hsa-miR-509-3-5p hsa-miR-7110-3p hsa-miR-190a-3p hsa-miR-548az-3p hsa-miR-7703 hsa-miR-26b-5p hsa-miR-150-5p hsa-miR-548ah-3p hsa-miR-221-5p hsa-miR-548az-5p hsa-miR-4672 hsa-miR-106a-5p hsa-miR-5010-3p hsa-miR-1273h-5p hsa-miR-6823-5p hsa-miR-4524a-3p hsa-miR-3663-3p hsa-miR-6795-5p hsa-miR-301a-5p hsa-miR-2114-5p hsa-miR-6895-5p hsa-miR-4485-5p hsa-miR-3928-3p hsa-miR-302a-3p hsa-miR-545-3p
hsa-miR-6760-5p hsa-miR-299-5p hsa-miR-7978 hsa-miR-6830-3p hsa-miR-635 hsa-miR-377-5p hsa-miR-146b-3p hsa-miR-5582-3p hsa-miR-377-3p hsa-miR-6513-5p hsa-let-7i-5p hsa-miR-181c-5p hsa-miR-631 hsa-miR-6081 hsa-miR-424-5p hsa-miR-6799-5p hsa-miR-3612 hsa-miR-512-3p hsa-miR-6791-5p hsa-miR-181b-5p hsa-miR-6824-3p hsa-miR-204-3p hsa-miR-199a-5p hsa-miR-4639-3p hsa-miR-7847-3p
hsa-miR-6785-5p hsa-miR-30c-2-3p hsa-miR-3622b-5p hsa-miR-4299 hsa-miR-6828-5p hsa-miR-17-5p hsa-miR-4731-5p hsa-miR-5688 hsa-miR-583 hsa-miR-875-3p hsa-miR-448 hsa-miR-499a-5p hsa-miR-588 hsa-miR-4640-5p hsa-miR-2278 hsa-miR-3714 hsa-miR-4478 hsa-miR-30b-3p hsa-miR-4695-5p hsa-miR-410-3p hsa-miR-1226-3p hsa-miR-5001-3p hsa-miR-494-3p hsa-miR-6813-3p hsa-miR-524-5p
hsa-miR-450a-1-3p hsa-miR-548t-3p hsa-miR-3153 hsa-miR-450a-2-3p hsa-miR-7151-3p hsa-let-7g-3p hsa-miR-7155-5p hsa-miR-885-3p hsa-miR-1225-5p hsa-miR-548o-3p hsa-miR-5186 hsa-miR-143-3p hsa-miR-7110-5p hsa-miR-29a-3p hsa-miR-1180-3p hsa-miR-548x-3p hsa-miR-203a-3p hsa-miR-371a-3p hsa-miR-4789-3p hsa-miR-3619-5p hsa-miR-4685-3p hsa-miR-2113 hsa-miR-4789-5p hsa-miR-8060 hsa-miR-4666a-3p
hsa-miR-8083 hsa-miR-4287 hsa-miR-548bb-3p hsa-miR-5691 hsa-miR-208a-3p hsa-miR-140-3p hsa-miR-6796-5p hsa-miR-302a-5p hsa-miR-122-5p hsa-miR-375-3p hsa-miR-4525 hsa-miR-5684 hsa-miR-151a-5p hsa-miR-139-5p hsa-miR-1304-5p hsa-miR-33a-3p hsa-miR-5003-3p hsa-miR-301b-3p hsa-miR-3689c hsa-miR-561-5p hsa-miR-515-3p hsa-miR-6790-3p hsa-miR-1252-3p hsa-miR-5090 hsa-miR-6752-5p
hsa-miR-30a-3p hsa-miR-6847-3p hsa-miR-4328 hsa-miR-6732-5p hsa-miR-8085 hsa-miR-7151-5p hsa-miR-5584-5p hsa-miR-6812-3p hsa-miR-873-5p hsa-miR-6887-5p hsa-miR-6742-5p hsa-miR-8071 hsa-miR-7849-3p hsa-miR-4701-3p hsa-miR-2467-5p hsa-miR-4504 hsa-miR-4271 hsa-miR-199b-5p hsa-miR-6836-5p hsa-miR-466 hsa-let-7a-2-3p hsa-miR-4635 hsa-miR-6792-3p hsa-miR-6770-5p hsa-miR-6501-3p
hsa-miR-6809-3p hsa-miR-548as-3p hsa-miR-3975 hsa-miR-597-5p hsa-miR-4534 hsa-miR-4513 hsa-miR-125a-5p hsa-miR-8082 hsa-miR-6734-3p hsa-miR-759 hsa-miR-6894-3p hsa-miR-4685-5p hsa-miR-7109-3p hsa-miR-203a-5p hsa-miR-373-3p hsa-miR-544a hsa-miR-6748-5p hsa-miR-603 hsa-miR-214-5p hsa-miR-651-3p hsa-miR-1275 hsa-miR-562 hsa-miR-6516-5p hsa-miR-6884-3p hsa-miR-4262
hsa-miR-7156-5p hsa-miR-548at-5p hsa-miR-4641 hsa-miR-5701 hsa-miR-6846-3p hsa-miR-30a-5p hsa-miR-1294 hsa-miR-1207-5p hsa-miR-6731-5p hsa-miR-4784 hsa-miR-943 hsa-miR-1323 hsa-miR-5010-5p hsa-miR-1277-5p hsa-miR-376a-3p hsa-miR-99b-5p hsa-miR-7109-5p hsa-miR-137-3p hsa-miR-188-3p hsa-miR-6515-3p hsa-miR-4643 hsa-miR-574-5p hsa-miR-6765-5p hsa-miR-573 hsa-miR-548z
